Gene list: Mitochondrial pyruvate dehydrogenase complex
Species: Homo sapiens
Database: Enrichr library Jensen COMPARTMENTS
Set type: proteins located in a subcellular compartment
Resource: http://compartments.jensenlab.org/

Genes (65):
- ACRBP (acrosin binding protein)
- CCN1 (cellular communication network factor 1)
- CD1D (CD1d molecule)
- CD99 (CD99 molecule (Xg blood group))
- CMPK2 (cytidine/uridine monophosphate kinase 2)
- CPT1A (carnitine palmitoyltransferase 1A)
- CRAT (carnitine O-acetyltransferase)
- CRYZ (crystallin zeta)
- DHX9 (DExH-box helicase 9)
- DLAT (dihydrolipoamide S-acetyltransferase)
- DLD (dihydrolipoamide dehydrogenase)
- DMGDH (dimethylglycine dehydrogenase)
- E4F1 (E4F transcription factor 1)
- GADD45A (growth arrest and DNA damage inducible alpha)
- HCRT (hypocretin neuropeptide precursor)
- HCRTR1 (hypocretin receptor 1)
- HIF1A (hypoxia inducible factor 1 subunit alpha)
- HNF1A (HNF1 homeobox A)
- INS (insulin)
- KCNA5 (potassium voltage-gated channel subfamily A member 5)
- LDHA (lactate dehydrogenase A)
- LEPR (leptin receptor)
- MAP3K1 (mitogen-activated protein kinase kinase kinase 1)
- MGAM (maltase-glucoamylase)
- MLXIPL (MLX interacting protein like)
- MPC1 (mitochondrial pyruvate carrier 1)
- MRPL12 (mitochondrial ribosomal protein L12)
- MYT1 (myelin transcription factor 1)
- NDUFV2 (NADH:ubiquinone oxidoreductase core subunit V2)
- NFATC2 (nuclear factor of activated T cells 2)
- NNT (nicotinamide nucleotide transhydrogenase)
- NUP210 (nucleoporin 210)
- OXCT1 (3-oxoacid CoA-transferase 1)
- PABPC1 (poly(A) binding protein cytoplasmic 1)
- PCK1 (phosphoenolpyruvate carboxykinase 1)
- PDHA1 (pyruvate dehydrogenase E1 subunit alpha 1)
- PDHB (pyruvate dehydrogenase E1 subunit beta)
- PDHX (pyruvate dehydrogenase complex component X)
- PDIA4 (protein disulfide isomerase family A member 4)
- PDK1 (pyruvate dehydrogenase kinase 1)
- PDK2 (pyruvate dehydrogenase kinase 2)
- PDPR (pyruvate dehydrogenase phosphatase regulatory subunit)
- PEBP1 (phosphatidylethanolamine binding protein 1)
- PFKFB3 (6-phosphofructo-2-kinase/fructose-2,6-biphosphatase 3)
- PFKM (phosphofructokinase, muscle)
- PKLR (pyruvate kinase L/R)
- PKM (pyruvate kinase M1/2)
- PPP1R1A (protein phosphatase 1 regulatory inhibitor subunit 1A)
- PUM1 (pumilio RNA binding family member 1)
- RAB2A (RAB2A, member RAS oncogene family)
- RAN (RAN, member RAS oncogene family)
- RASD1 (ras related dexamethasone induced 1)
- ROPN1 (rhophilin associated tail protein 1)
- SIRT3 (sirtuin 3)
- SLC25A19 (solute carrier family 25 member 19)
- SLC2A1 (solute carrier family 2 member 1)
- SP100 (SP100 nuclear body protein)
- SREBF1 (sterol regulatory element binding transcription factor 1)
- SRSF6 (serine and arginine rich splicing factor 6)
- SUCLA2 (succinate-CoA ligase ADP-forming subunit beta)
- TOMM22 (translocase of outer mitochondrial membrane 22)
- TPPP (tubulin polymerization promoting protein)
- UBD (ubiquitin like modifier D)
- VDAC2 (voltage dependent anion channel 2)
- WDTC1 (WD and tetratricopeptide repeats 1)
